MTPAP K562
Homo sapiens, ENCODE eCLIP, as collected in the RBP Gene Set Collection v1.0

Content: genes whose RNA carries reproducible eCLIP peaks of the protein in the named cell line

Bound RNAs (551):
AATF, ABCA7, ABCF1, ABHD17A, ABL1, ACAP3, ACBD3, ACIN1, ACTB, ACTR1B, ADAMTS14, AFDN, AGRN, AHNAK, AHSA2P, AKAP17A, AKAP8L, AKAP9, AKNA, AKT1, ANK1, ANKHD1, ANKHD1-EIF4EBP3, ANKRD11, ANKRD12,
ANKRD17, ANO9, ANP32A, ANP32B, ANP32E, AP2A1, AP3D1, APBA2, APLP2, ARFGAP1, ARFRP1, ARGLU1, ARHGAP4, ARID1B, ARID3A, ARID4B, ARVCF, ASXL1, ATAD2, ATAD3B, ATP2B4, AXIN1, B4GALNT4, BABAM1, BAZ1B,
BAZ2A, BBC3, BCL6, BCOR, BCR, BDP1, BMS1, BPTF, BRD1, BRD2, BRD4, BRD8, BRD9, BRF1, BSDC1, BSG, C9orf78, CALCOCO2, CAPN15, CARD9, CARS1, CBFA2T3, CBX4, CCAR1, CCS,
CDC16, CDC42BPA, CDC73, CDK13, CDK5RAP2, CDK5RAP3, CDNF, CDYL, CENPF, CEP152, CEP72, CEP85, CFAP298, CFAP298-TCP10L, CFAP36, CHD2, CHD3, CHD4, CHKB, CHKB-CPT1B, CHLSN, CHMP4B, CIZ1, CKB, CLASRP,
CLINT1, CLK2, CLUH, CNN2, CNNM3, CNTROB, COPB2, COQ8A, CPNE7, CREB1, CREBBP, CREBZF, CROCCP2, CTBP1, CXXC1, CYFIP1, DAGLB, DAZAP1, DCAF8, DDAH2, DDX17, DDX21, DDX24, DDX39A, DDX42,
DDX46, DDX54, DDX55, DENND4B, DHFR, DIAPH1, DIDO1, DNAJB1, DNAJC21, DNHD1, DNM2, DNMT1, DNTTIP2, DOT1L, DYNC1H1, DYNC1I2, DYNC2I1, E4F1, EDC4, EFTUD2, EGFL7, EHMT1, EHMT2, EIF3A, EIF4A1,
EIF4G1, EIF5B, EIPR1, ELP2, ENO2, EP400, EPB41, EPB41L2, EPRS1, EXOC4, EXOSC10, FADS3, FAM120B, FAM50A, FASN, FBRSL1, FBXW5, FGFR3, FIP1L1, FNBP4, G3BP2, GAK, GALNT12, GATA2, GATA2-AS1,
GDI1, GET4, GGNBP2, GIGYF1, GLUL, GLYR1, GOLGA2, GOLGA3, GOLGA4, GOLIM4, GOLM2, GON4L, GP1BB, GPI, GRK2, GSE1, GTF3C1, GTPBP4, GUK1, GUSBP18, HDGFL2, HEMGN, HERC1, HGS, HIC2,
HIPK2, HMGB1, HMGB2, HMGXB4, HMMR, HNRNPD, HNRNPDL, HNRNPM, HNRNPU, HSF1, HSF4, HSP90AA1, HSP90AB1, HSP90AB2P, HSP90B1, HSPG2, HUWE1, ICAM5, IDH3G, IGF2R, INCENP, INO80, INTS1, IPO5, IRF2BP2,
ITPR3, ITPRID2, JUN, KARS1, KAT2A, KDM2A, KDM3A, KDM4B, KIF5B, KLC1, KMT2B, KMT2C, KMT2D, KTN1, LAMA5, LCORL, LIME1, LINC-PINT, LINC01606, LINC01667, LONP1, LPCAT4, LRCH4, LSM6, LSS,
LTBP4, LTV1, LUC7L3, LZTR1, MACF1, MACROH2A1, MAD1L1, MAEA, MAMDC4, MAN2C1, MAP1B, MAP4K4, MAPK8IP3, MCM3, MCM8, MED13L, MED15, MED16, MEGF6, METAP2, MICALL2, MIR17HG, MIR1914, MIR3667HG, MIR4655,
MIR6857, MKI67, MKNK2, MLLT1, MLLT6, MLXIP, MNMIP1, MON2, MSH5, MSH5-SAPCD1, MSL1, MSN, MTA1, MTDH, MTND2P28, MTR, MVD, MXD1, MXD3, MYH10, MYH9, MYO18B, MYO9A, MYO9B, NAA15,
NADK, NAP1L1, NARS1, NASP, NBEAL2, NCOR2, NELFCD, NFIA, NFIC, NIPBL, NKAP, NKTR, NLRP1, NMT1, NMU, NOL3, NONO, NR2C2, NSD2, NUBP2, NUCB2, NUCLEOLIN, NUDC, NUDCD3, NUMA1,
NUSAP1, OAZ1, OGDH, OPA1, OPLAH, OTUB1, PAIP2, PARN, PARP1, PARP2, PAXBP1, PAXIP1, PCBD2, PCGF3, PCGF3-AS1, PCNT, PDAP1, PDXDC1, PDXK, PELP1, PFKL, PGGHG, PHF1, PHIP, PHPT1,
PHYKPL, PI4KA, PI4KAP2, PIEZO1, PISD, PKD1, PKD1P6, PKD1P6-NPIPP1, PLEC, PLEKHB2, PLXNA1, PLXNA3, PNCK, PNPLA2, POLE, POLR3E, POTEE, PPHLN1, PPIG, PPM1G, PPP1R12A, PPP1R12C, PPP1R13L, PPP1R15A, PPP6R2,
PRC1, PRKRIP1, PRP4K, PRPF38B, PRPF6, PRRC2B, PRRC2C, PSIP1, PSMA2, PSMC3, PSMD7, PSME3IP1, PTBP1, PTDSS2, PTK2, PTMA, PTOV1, PUM1, PVT1, QKI, RAB11FIP1, RAB3GAP1, RABL6, RAD50, RALA,
RANBP1, RAPGEF6, RBM14, RBM14-RBM4, RBM25, RBM28, RBM33, RBM34, RBM5, RDX, RECQL4, RER1, REV1, REXO1, RHOT2, RNF168, RNF213, RNF40, RNMT, RPF2, RPL6, RREB1, RRM2, RSBN1L, RSKR,
RSRC2, SAFB, SAFB2, SART1, SCAF1, SCAF11, SCAND3, SCAP, SCART1, SCRIB, SDF4, SEC16A, SEMA4C, SENP3-EIF4A1, SENP6, SEPTIN11, SEPTIN5, SERPINH1, SETD5, SF3A2, SF3B1, SF3B2, SFPQ, SIRAL2, SIRT1,
SKI, SLC39A7, SLC6A8, SLC7A5, SMARCA4, SMARCA5, SMARCC1, SMARCC2, SMC1A, SMC3, SMPD4BP, SNORD3B-1, SNRNP27, SNX29, SON, SPAG5, SPAG9, SPEN, SPPL2B, SPTBN1, SREBF1, SRPK2, SRRM1, SRRM2, SRRT,
SRSF11, SRSF4, STAG3L5P, STAG3L5P-PVRIG2P-PILRB, STARD3, STRIP2, STX16, STX16-NPEPL1, STX4, SUN1, SUPT5H, SUPT6H, SYF2, TACC3, TAF7, TAOK3, TBC1D9B, TBCD, TBX1, TCF25, TCOF1, TELO2, TENT4A, THOC2, THOP1,
TIMELESS, TMC6, TNIP1, TNNT1, TOP2A, TOP3B, TPM1, TPR, TRIM33, TRIM41, TRIM44, TRMT2A, TTC14, TUT4, TXNRD2, U2AF2, UBALD1, UBE2I, UBE2O, UBN1, UBR4, UBTF, UBXN4, UCKL1, UPF2,
UPF3B, USP24, UVSSA, VPS28, VPS4A, WDR1, WDR43, WEE1, WRN, XIST, XPC, XRCC6, YLPM1, YTHDC1, ZC3H15, ZC3H3, ZDHHC8, ZFC3H1, ZFP91, ZFP91-CNTF, ZFPM1, ZKSCAN1, ZNF282, ZNF609, ZSWIM8,
ZWINT
